ZNF695 (zinc finger protein 695)
Homo sapiens, ChEA3 tissue library, skin

Content: genes co-expressed with the factor in samples of this tissue

Co-expressed genes (300):
IGF2BP3, CECR2, LIN28B, AC124312.1, BUB1B, IGF2BP1, MSH2, ACVR2B, TUNAR, NR6A1, CRIP3, ZFP42, RP5-1155K23.4, SALL4, USP44, LIN28A, TRIM71, ORC1, ZNF589, SNRPN, ANKRD18CP, ADD2, BNIP3P9, OGDHL, GRID2,
BEND4, POLR3G, KNOP1, RPL39L, RIMS4, SEPHS1, ARID3B, ZNF496, ZNF551, RAB17, PIF1, FAM169A, TET1, CTD-2561J22.2, STRBP, L1TD1, SINHCAF, AASS, UNC5D, SET, BNIP3P22, MDN1, KDM1A, RASL11B, HLA-DPB2,
NUP205, CRIPTO, NMRK2, KLKB1, ZNF724, ZIC5, HSP90AB1, TICRR, VASH2, ADGRV1, VRTN, USP28, AC027612.4, NLN, DNMT3B, NUP155, NPM1, CAMKV, RP11-255A11.4, PFAS, RP11-554D14.2, RP11-520B13.8, KCNG3, FZD5, PSIP1,
LIG3, PIM2, PHC1, H1-6, CRYGEP, PHF21B, ARHGAP19, OTX2, ERVMER34-1, PCDHAC1, MSH6, CBX2, H2BC9, RNF2P1, UNC13A, RFWD3, CNTNAP2, GABRB3, ZNF732, CCNB1IP1, KLHL23, TAFA4, PHC1P1, PRSS44P, SALL2,
CACNA1I, JAKMIP2, ZNF730, CALB1, PIPOX, WNK3, VWDE, PDE9A, RP11-420K14.3, JADE1, H2BC14, HSPD1, TEX15, HTR7, PAICS, HASPIN, NANOG, ANAPC1, BUB1, CEBPZ, TMEM178B, PCDHA11, TERF1, GINS1, KIF1A,
RCOR2, SYT1, MED12L, GABRA5, PRDM14, GALNT17, JARID2, ZNF92, YBX2, JPH3, SYT6, ZNF678, RAB39A, CHST4, MSANTD3-TMEFF1, QTRT1P1, ZNF462, PDZD4, XRCC5, CENPH, ZIC3, H1-3, NIPSNAP1, ADAMTS20, PROKR1,
DLGAP5, LARP7, ZDHHC19, CBS, TTI1, KIF5C, SEMA6A, FGFR4, ENHO, TUBB2B, FAM131B, HSPE1, SCN4A, HNRNPC, EXOSC2, UGP2, POU2F1, H2BC10, CEP85, CLPSL2, ZSCAN10, RP11-524C21.1, PRM1, ADCY2, OR13H1,
GPR19, ZNF121, ZIC2, NLE1, ZNF93, IPO5, H4C9, RP11-168P6.2, IGSF1, DEPDC1B, NFE2L3, RP11-277E18.2, CNMD, DPPA4, DNA2, GMPS, SCAMP5, N4BP3, FREM2, CENPVL1, RP11-141O19.1, TTLL4, RAB3C, CDC25A, MAD2L2,
BLM, PODXL, CENPV, KIRREL2, EARS2, H2BC6, XPO1, HEATR1, FAM220CP, SCG3, RUVBL1, GRPR, SLC2A3, KLHDC7A, ZDHHC22, SLC45A3, ETV4, APELA, H4C6, HMMR, LDHB, NKAIN1, GABRQ, HAUS6, NDC1,
DGKK, SLC7A3, TMEM132B, C16orf96, C13orf42, NCAPD3, RND2, HELLS, TRIM24, H1-5, DSCC1, CELSR3, RBM12, PRSS45P, CDCA7L, G3BP1, MT1H, AGPAT5, ZNF850, SNAI3, SF3B3, DAZL, NUDT10, DTL, CSE1L,
IGSF21, MCRIP2P1, CRYGB, ZNF525, RP11-240B13.2, GFPT2, NLGN4X, GHRHR, WDHD1, H2AC7, ITLN2, MSX2P1, OR5AW1P, LL0XNC01-16G2.1, LRP8, CCDC92B, H2BC17, LRRC3B, GULP1, DPEP3, NCAPG2, CACNG5, CDC6, RP1-302G2.5, ZNF714,
CKS1B, USP9X, HSPA4, NAT10, GCNT2, HACD3, ANOS1, GLDC, DHTKD1, RP11-114H24.2, PRMT1, ENTREP2, ZMYND8, KNTC1, TXLNG, MYCLP1, HIP1, RP11-397K18.1, NANOGP8, ANKRD24, SUPT20HL2, MCM10, LHFPL1, AURKB, H3C12
